villous adenoma
Mus musculus, Alliance of Genome Resources disease annotations

An adenoma that is located in the colon and other places in the gastrointestinal tract and sometimes in other parts of the body.

Identifier: DOID:0050869
Synonyms: villous adenomas
Parent terms: is a adenoma
Evidence codes: IEA electronic annotation

Associated genes (1):
- Rnf43 (ring finger protein 43): implicated via orthology, IEA based on RNF43 (Hsa)
